negative regulation of snRNA transcription by RNA polymerase II (GO:1905381)
Homo sapiens, miEAA, GO Annotations indirect mature

microRNAs (4):
hsa-miR-19a-3p hsa-miR-19b-3p hsa-miR-377-5p hsa-miR-485-5p
